Therapeutic Target Database, successful target

Drugs by highest clinical status
Approved: Enfortumab vedotin; Enfortumab
Phase 1/2: BT8009
Phase 1: ASG-22ME

Function: Does not act as receptor for alpha-herpesvirus entry into cells. Seems to be involved in cell adhesion through trans-homophilic and -heterophilic interactions, the latter including specifically interactions with NECTIN1.
Synonyms: Poliovirus receptor-related protein 4; PVRL4; PRR4; Nectin-4; LNIR; Ig superfamily receptor LNIR
Gene: NECTIN4
Target: Nectin cell adhesion molecule 4 (NECTIN4)
